Organism: Rattus norvegicus
Source: Alliance of Genome Resources disease annotations
Evidence codes: IEA electronic annotation

Associated genes (1):
- Sgsh (N-sulfoglucosamine sulfohydrolase): implicated via orthology, IEA based on SGSH (Hsa), Sgsh (Dme)

Disease: mucopolysaccharidosis type IIIA
A mucopolysaccharidosis III characterized by severe clinical manifestation and earlier age of onset compared to other forms of mucopolysaccharidosis III that has material basis in homozygous or compound heterozygous mutation in the SGSH gene on chromosome 17q25.3.
Identifier: DOID:0111395
Synonyms: heparan sulfamidase deficiency; MPS 3 A; MPS3A; MPS III A; MPS IIIA; MPSIIIA
Parent terms: is a autosomal recessive disease; is a mucopolysaccharidosis III
